Organism: Mus musculus (genes given as human orthologs)
Source: Harmonizome dataset MPO Gene-Phenotype Associations
Set type: phenotype
Association: gene-phenotype associations from phenotyping studies of knockout mice
Measurement: association by various assays depending on phenotype

Genes (7):
PKDCC, BMP7, BMPER, GLI3, TMEM107, OTX2, CDON

Set: basisphenoid bone foramen
the presence of one or more holes in part of the base of the cranium between the basioccipital and the presphenoid, which usually ossifies separately in the embryo or in the young, and becomes a part of the sphenoid in the adult; in many animals it persists as a separate bone between the basioccipital bone and the presphenoidal bone (Mammalian Phenotype Ontology, MP_0004463)
Link: http://www.informatics.jax.org/searches/Phat.cgi?id=MP:0004463
